Monocyte, Ovary
Mus musculus, CellMarker 2.0

Cell Ontology: CL:0000576
Papers: Mouse Ovarian Cancer Models Recapitulate the Human Tumor Microenvironment and Patient Response to Treatment. Cell reports 2020 (PMID 31940494)
Tissue: Ovary
Condition: normal

Marker genes (3):
- Itgam (integrin alpha M): experiment (PMID 31940494)
- Ly6c1 (lymphocyte antigen 6 family member C1): experiment (PMID 31940494)
- Ptprc (protein tyrosine phosphatase receptor type C): experiment (PMID 31940494)
